# junctional epidermolysis bullosa

Organism: Homo sapiens
Source: DISEASES (Jensen lab), knowledge channel; confidence from 1 to 5

An epidermolysis bullosa that is characterized by recurrent blistering located in the lamina lucida of the basement membrane secondary to minor trauma, which can cause limited wounds, dehydration, electrolyte abnormalities, severe infection, among other issues, and has material basis in mutation in genes related to laminin 332, which strengthens the skin.

Genes annotated directly: confidence 5, MedlinePlus (7):
- COL17A1 (collagen type XVII alpha 1 chain)
- ITGA6 (integrin subunit alpha 6)
- ITGB4 (integrin subunit beta 4)
- LAMA3 (laminin subunit alpha 3)
- LAMB3 (laminin subunit beta 3)
- LAMC2 (laminin subunit gamma 2)
- PLEC (plectin)

Identifier: DOID:3209
Synonyms: congenital junctional epidermolysis bullosa; epidermolysis bullosa junctionalis; epidermolysis bullosa progressiva; Herlitz's disease; Herlitz disease
Parent terms: is a epidermolysis bullosa
Child terms with annotated genes: junctional epidermolysis bullosa with pyloric atresia (3)
